# Common genes found in kelly, 5Y and NBLs

Organism: Homo sapiens
Source: Enrichr library Enrichr Users Contributed Lists 2020
Set type: gene lists contributed by users
Resource: https://maayanlab.cloud/Enrichr

Genes (533):
ABCB6, ABCF1, ACTR3B, ADNP, ADORA2B, ADSL, AK4, AK4P3, AKAP11, ALDH18A1, ALG3, ALKBH2, ANAPC7, ANKRD37, ANKRD40, ANP32B, APBA3, ARHGDIA, ARID1B, ARL4A, ASPHD1, ATF1, ATF6, ATIC, ATL3,
ATXN2, ATXN2L, ATXN7L2, B3GAT3, BCAT1, BCL2L11, BECN1, BIRC6, BLOC1S6, BNIP3L, BRD8, BRD9, BRSK1, C2CD2L, CACYBP, CAMLG, CAPRIN1, CBX5, CCDC171, CCDC88A, CCNB1IP1, CCNL1, CCT2, CCT5, CCT7,
CD320, CD63, CDC42EP1, CDC7, CDH24, CDK13, CDK5R1, CDK9, CEBPB, CEBPG, CEBPZ, CELSR3, CENPF, CENPU, CEP68, CHTF8, CIAO1, CLIC1, CLINT1, CLTC, CMC1, CNBP, COMMD1, COPS7A, COX18,
COX20, CPEB1, CSNK1E, CSTF1, CSTF3, CTC1, DCP1A, DDX21, DDX39B, DDX54, DDX55, DENND4A, DENND5A, DERPC, DHX33, DHX9, DNAJC2, DNLZ, DNPH1, DOK1, DPH5, DR1, DUS3L, DUSP28, DUT,
ECHDC1, EEF2, EGR1, EIF2AK2, EIF2B5, EIF3A, EIF3G, EIF3M, EIF4EBP1, EIF5A, EIF5AL1, ELAVL3, ENO1, EPB41, ERCC6L2, ERI2, ETF1, EXD2, EXOSC2, EXOSC8, EZH2, FAM133A, FAM133B, FAM162A, FAXDC2,
FBXO5, FEV, FJX1, FKBP10, FNBP4, FOSL2, FRAT2, FUS, G6PC3, GABARAP, GABPB1, GALNT11, GAPDH, GAR1, GART, GCN1, GEMIN7, GMEB2, GNL1, GNL2, GOT2, GPATCH4, GPN3, GRWD1, GSK3B,
GTF2A1, GTF2H1, GTF2H3, GTF3C2, GTF3C3, HACD3, HADHA, HERPUD1, HLTF, HMGN1, HNRNPAB, HNRNPK, HNRNPR, HNRNPU, HNRNPUL1, HSP90AB1, HSP90AB3P, HSP90B1, HSP90B2P, HSPH1, ICA1, ICE2, IFT38, IGSF9, IL4I1,
ILF2, IMMT, IMPDH2, INO80E, IPO4, IPO7, IRF2BP2, ISCA1, ITFG2, IVNS1ABP, JAM2, KCNH4, KCTD20, KDM1A, KDM3A, KDM5A, KHDRBS1, KLF16, KMT2D, KMT2E, KMT5B, KPNA2, KRIT1, L2HGDH, L3HYPDH,
LAMB1, LAMTOR2, LAPTM4B, LONP1, LRPPRC, LRRC41, LRRC8B, LUC7L, LUC7L3, MAGOHB, MAP4, MAPK1IP1L, MAT2A, MBD3, MBD3L1, MCM3, MDN1, MED20, MEMO1, METTL1, MEX3B, MFF, MIMS1, MKRN3, MMAA,
MMAB, MORC2, MPHOSPH10, MPI, MRPL27, MRPL3, MRPL42, MRPL43, MRPL51, MRPS21, MRPS26, MSL2, MTHFD1L, MTHFD2, MTX1, MUC1, MYNN, NAA25, NARF, NARS2, NASP, NAT10, NCBP2, NCBP2L, NCOA5,
NDUFC1, NDUFS1, NECAP2, NEFM, NFAT5, NFE2L1, NIPSNAP1, NLE1, NLN, NME1, NME3, NOL7, NOP56, NOP58, NPM1, NSUN4, NUP205, NUS1, OSBPL1A, OSGEP, PABPC1, PABPC3, PAFAH2, PAICS, PATZ1,
PBLD, PBRM1, PCBD2, PCM1, PCNP, PCNT, PDCD6, PDE12, PELP1, PEMT, PER2, PHB2, PHF14, PHF21A, PHIP, PHYHIPL, PIGW, PLEKHA3, PLEKHJ1, PLK3, PMS2, PNISR, PNPT1, PNRC1, POGK,
POLD2, POLR3D, PPA1, PPIA, PPP1CC, PPP2R3C, PPP4R3B, PPRC1, PRCC, PRDM15, PRELID3A, PRKRA, PRPF19, PRPF6, PRR14L, PRR3, PSMA1, PSMB3, PSMD3, PSMD9, PTPRS, PTRH2, PUF60, PUM2, PURB,
PWP1, QTRT1, RAB34, RAN, RANBP2, RBL1, RBM15, RBM15B, RBM39, RCC2, RCOR2, REPIN1, RLF, RMDN3, RNF44, RPF2, RPL11, RPL12, RPL14, RPL18, RPL18A, RPL19, RPL22L1, RPL23, RPL27,
RPL29, RPL31, RPL35A, RPL37, RPL37A, RPL37AP8, RPL5, RPL8, RPL9, RPLP0, RPLP0P6, RPLP1, RPS11, RPS14, RPS15, RPS2, RPS21, RPS24, RPS27L, RPS3, RPS3A, RPS5, RPS6, RPS6KL1, RPS8,
RPUSD4, RRS1, RSL1D1, RSRC2, S100PBP, SCAP, SCFD1, SEH1L, SEMA4C, SENP6, SEPHS1, SERBP1, SF3B3, SFT2D2, SFXN4, SIAH2, SLBP, SLC1A5, SLC20A1, SLC33A2, SLC35E2A, SLC35E2B, SLC39A13, SLC39A14, SLC39A9,
SLC3A2, SLC5A6, SLC6A15, SLX1A, SLX1B, SMARCAD1, SMARCC1, SMCHD1, SMN1, SMN2, SMPD4, SNRPA1, SNRPD1, SNRPE, SOX12, SPRED1, SPRYD4, SRRM2, SRSF10, SRSF3, SRSF7, SSBP1, STAT3, STIP1, STMN1,
SUGT1, SUPV3L1, TADA1, TAF5L, TBC1D32, TDG, TFB2M, THNSL1, THOC5, THOP1, THUMPD2, TIMM13, TIMM44, TMA16, TMCO1, TMED1, TMEM102, TMEM185B, TMEM222, TMEM248, TMEM258, TMEM39A, TMEM87A, TNFRSF21, TOB2,
TP53BP2, TPRA1, TPTEP2-CSNK1E, TRIB1, TRIM16, TRIM16L, TRIM39, TRIM44, TRMO, TRMT2A, TRMT5, TRPC4AP, TRUB2, TSEN34, TSR1, TSTD2, TTC33, TUBA1B, TUBA1C, TXNDC12, U2AF2, UBA2, UBAC2, UBALD1, UBE2G2,
UBE2Q1, UBE2S, UFC1, ULK3, UQCRQ, USP25, VPS16, WDHD1, WDR18, WDR36, WDR43, WDR89, WEE1, XPO6, XPOT, XRCC5, YBX1, YDJC, YEATS2, YIF1A, YWHAE, YWHAQ, ZAR1L, ZBTB10, ZBTB37,
ZC3H15, ZC3H6, ZC3H8, ZC3HAV1L, ZCWPW1, ZDBF2, ZFAND5, ZKSCAN2, ZMYM2, ZMYM5, ZNF202, ZNF236, ZNF239, ZNF266, ZNF3, ZNF326, ZNF384, ZNF486, ZNF506, ZNF512, ZNF518A, ZNF551, ZNF561, ZNF562, ZNF598,
ZNF668, ZNF679, ZNF706, ZNF722, ZNF735, ZNF76, ZNFX1, ZZZ3
